# intellectual developmental disorder, X-linked, syndromic, Hackmann-Di Donato type

Organism: Homo sapiens
Source: GenCC gene-disease validity submissions

Genes (1):
- NKAP (NFKB activating protein): moderate (x-linked, Ambry Genetics); strong (x-linked, Labcorp Genetics (formerly Invitae)) PMID:31587868; strong (x-linked, PanelApp Australia) PMID:26350204 PMID:26358559; strong (x-linked, G2P) PMID:31587868; 1 more

Identifier: MONDO:0026733
